PMC7518957-CTI2-9-e1162-s003.xlsx-Sheet1-Suppemantary Table 1 Selection Of Up- And Downregulated Genes In CD163-deficient Macrophages After LPS Stimulation Compared With WT Macrophage
Homo sapiens, Enrichr library Rummagene signatures

Study: PMC7518957
Set type: gene sets mined from supplementary tables of open-access papers
Resource: https://rummagene.com/

Labelled up (14):
CD40, CD69, CX3CR1, CXCL10, CXCL9, GBP5, ICAM1, IL15, IL17A, IL2, ISG20, NOS2, TNF, TNFSF10
